Structure: thoracic vertebra
Species: Mus musculus
Database: Alliance of Genome Resources curated wild-type expression
Identifier: EMAPA:18011
Parent terms: is a vertebra; part of axial skeleton thoracic region
Aspect: anatomical structure

Genes expressed here (13):
- Pth1r (parathyroid hormone 1 receptor): (TS23, RNA in situ) PMID:7524627
- Adk (adenosine kinase): (TS23, RNA in situ) PMID:21267068
- Fam91a1 (family with sequence similarity 91, member A1): (TS23, RNA in situ) PMID:21267068
- Rarg (retinoic acid receptor, gamma): (TS23, RNA in situ) PMID:21267068
- Shc4 (SHC (Src homology 2 domain containing) family, member 4): (TS25, immunohistochemistry) PMID:21117147
- Prkcb (protein kinase C, beta): (TS26, immunohistochemistry) PMID:7985811
- Msrb3 (methionine sulfoxide reductase B3): (TS23, RNA in situ) PMID:21267068
- Trpv4 (transient receptor potential cation channel, subfamily V, member 4): (TS28, knock-in reporter) PMID:33620083
- Prkce (protein kinase C, epsilon): (TS26, immunohistochemistry) PMID:7985811
- Sorbs1 (sorbin and SH3 domain containing 1): (TS23, RNA in situ) PMID:21267068
- Stc1 (stanniocalcin 1): (TS23, immunohistochemistry) PMID:10810309
- Sh3glb2 (SH3-domain GRB2-like endophilin B2): (TS23, RNA in situ) PMID:21267068
- Sema3b (sema domain, immunoglobulin domain (Ig), short basic domain, secreted, (semaphorin) 3B): (TS23, RNA in situ) PMID:8812066
